Super elongation complex (SEC)
Drosophila melanogaster, FlyBase gene groups

Identifier: FBgg0001729
Parent terms: subgroup of Transcription elongation factor complexes (TEFC)

Members (4):
lilli Su(Tpl) Eaf ear
